GO term: dendritic transport of mitochondrion
Species: Homo sapiens
Database: Gene Ontology annotations
Description: The directed movement of mitochondria along microtubules in nerve cell dendrites.
Identifier: GO:0098939
Parent terms: is a mitochondrion transport along microtubule; is a dendritic transport
Aspect: biological process
Evidence codes: IEA electronic annotation

Genes annotated directly (2):
- TRAK2 (trafficking kinesin protein 2): involved in, IEA
- WASF1 (WASP family member 1): involved in, IEA
